# Multiple endocrine neoplasia type 2B

Organism: Homo sapiens
Source: Enrichr library Rare Diseases GeneRIF Gene Lists
Set type: genes associated with a disease
Resource: https://www.ncbi.nlm.nih.gov/gene/about-generif

Genes (14):
- CDC73 (cell division cycle 73)
- EPO (erythropoietin)
- EPOR (erythropoietin receptor)
- HES1 (hes family bHLH transcription factor 1)
- MEN1 (menin 1)
- MIR182 (microRNA 182)
- NOTCH1 (notch receptor 1)
- PTEN (phosphatase and tensin homolog)
- PTPN11 (protein tyrosine phosphatase non-receptor type 11)
- RET (ret proto-oncogene)
- SDHD (succinate dehydrogenase complex subunit D)
- SMAD9 (SMAD family member 9)
- SOS1 (SOS Ras/Rac guanine nucleotide exchange factor 1)
- STAT3 (signal transducer and activator of transcription 3)
